Organism: Homo sapiens
Source: Harmonizome dataset Sanger Dependency Map Cancer Cell Line Proteomics
Set type: cell line
Association: gene-cell line associations by differential expression of genes across cell lines
Measurement: protein expression by mass spectrometry

Higher abundance (100):
ACADSB ACBD3 ACSF2 ADAM15 ALDH4A1 ALDH6A1 C1orf35 CALCOCO2 CALML5 CCDC170 CCDC47 CLU COA6 COMT CPT2 CRAT CRIP1 CSNK1A1 DCXR DHCR24 ENGASE EPN3 ERBB2 ERGIC1 FAM8A1
FASN FDXR FLAD1 GCAT GGPS1 GPD1L GPRC5C GUK1 HACL2 HID1 IARS2 IBA57 LLGL2 LOC105371745 LRRC59 LYPLAL1 MIA3 MLPH MRPS7 NADK2 NDUFA6 NECTIN3 NHERF1 NLE1 NME3
NTPCR NUDT8 NUDT9 NVL OR52N2 OS9 PCCB PEX11B POLD1 PPA2 PPP1R9B PRODH PRRC1 PTRH2 PXMP4 QRICH1 QSOX1 RAB27B RAB3D RABAC1 REEP5 RMDN1 RNY3P9 RPS6KB1 RSAD1
SCAMP3 SCCPDH SDC1 SEC16A SLC25A1 SLC25A18 SLC25A19 SLC27A4 SNX33 SPATA20 STARD9 SYNGR2 TACO1 TARS2 TGFBR2 THEM6 TMED3 TMEM205 TMEM63A UBE2Z UNC119B VMA12 VMA22 XYLT2 YIPF6

Lower abundance (100):
- ACYP1 (acylphosphatase 1)
- ADD1 (adducin 1)
- ALKBH5 (alkB homolog 5, RNA demethylase)
- ARHGEF11 (Rho guanine nucleotide exchange factor 11)
- ARMC6 (armadillo repeat containing 6)
- ARPC1B (actin related protein 2/3 complex subunit 1B)
- ARVCF (ARVCF delta catenin family member)
- ASF1B (anti-silencing function 1B histone chaperone)
- BSG (basigin (Ok blood group))
- C12orf43 (chromosome 12 open reading frame 43)
- C1D (C1D nuclear receptor corepressor)
- CAMSAP2 (calmodulin regulated spectrin associated protein family member 2)
- CENPV (centromere protein V)
- CLIP2 (CAP-Gly domain containing linker protein 2)
- COX19 (cytochrome c oxidase assembly factor COX19)
- CTNNB1 (catenin beta 1)
- CTR9 (CTR9 component of Paf1/RNA polymerase II complex)
- DDB2 (damage specific DNA binding protein 2)
- DEF6 (DEF6 guanine nucleotide exchange factor)
- DEK (DEK proto-oncogene)
- DHFR (dihydrofolate reductase)
- DMD (dystrophin)
- DNAJA4 (DnaJ heat shock protein family (Hsp40) member A4)
- DNAJB14 (DnaJ heat shock protein family (Hsp40) member B14)
- DZIP3 (DAZ interacting zinc finger protein 3)
- EHMT1 (euchromatic histone lysine methyltransferase 1)
- EHMT2 (euchromatic histone lysine methyltransferase 2)
- ENTPD1 (ectonucleoside triphosphate diphosphohydrolase 1)
- EXOSC10 (exosome component 10)
- EXOSC2 (exosome component 2)
- EXOSC4 (exosome component 4)
- EXOSC5 (exosome component 5)
- FIBP (FGF1 intracellular binding protein)
- GCFC2 (GC-rich sequence DNA-binding factor 2)
- GMEB2 (glucocorticoid modulatory element binding protein 2)
- GPN1 (GPN-loop GTPase 1)
- GTF2I (general transcription factor IIi)
- HBS1L (HBS1 like translational GTPase)
- HLA-A (major histocompatibility complex, class I, A)
- IL17RA (interleukin 17 receptor A)
- INPP5F (inositol polyphosphate-5-phosphatase F)
- ISY1 (ISY1 spliceosome associated protein)
- KIFC1 (kinesin family member C1)
- KLHL40 (kelch like family member 40)
- KPNB1 (karyopherin subunit beta 1)
- LOC101927523
- MAP2K4 (mitogen-activated protein kinase kinase 4)
- MAP3K20 (mitogen-activated protein kinase kinase kinase 20)
- MED1 (mediator complex subunit 1)
- MED10 (mediator complex subunit 10)
- MGAT2 (alpha-1,6-mannosyl-glycoprotein 2-beta-N-acetylglucosaminyltransferase)
- MPLKIP (M-phase specific PLK1 interacting protein)
- NCAPD2 (non-SMC condensin I complex subunit D2)
- NCAPD3 (non-SMC condensin II complex subunit D3)
- NUP107 (nucleoporin 107)
- NUP153 (nucleoporin 153)
- NUP188 (nucleoporin 188)
- NUP54 (nucleoporin 54)
- NUP62 (nucleoporin 62)
- NUP88 (nucleoporin 88)
- NUP93 (nucleoporin 93)
- NUP98 (nucleoporin 98 and 96 precursor)
- PCSK1 (proprotein convertase subtilisin/kexin type 1)
- PDK3 (pyruvate dehydrogenase kinase 3)
- PDPR (pyruvate dehydrogenase phosphatase regulatory subunit)
- PLEKHG4B (pleckstrin homology and RhoGEF domain containing G4B)
- POLE4 (DNA polymerase epsilon 4, accessory subunit)
- POU3F4 (POU class 3 homeobox 4)
- PTK7 (protein tyrosine kinase 7 (inactive))
- PVOP2 (Pelvic organ prolapse, susceptibility to, 2)
- PYGL (glycogen phosphorylase L)
- RAB12 (RAB12, member RAS oncogene family)
- RAC2 (Rac family small GTPase 2)
- RAD21 (RAD21 cohesin complex component)
- RANBP2 (RAN binding protein 2)
- RBM17 (RNA binding motif protein 17)
- SEC62 (SEC62 preprotein translocation factor)
- SETD1A (SET domain containing 1A, histone lysine methyltransferase)
- SF3A1 (splicing factor 3a subunit 1)
- SF3B1 (splicing factor 3b subunit 1)
- SF3B6 (splicing factor 3b subunit 6)
- SMARCA1 (SNF2 related chromatin remodeling ATPase 1)
- SNRNP40 (small nuclear ribonucleoprotein U5 subunit 40)
- SRRM1 (serine and arginine repetitive matrix 1)
- SUGP1 (SURP and G-patch domain containing 1)
- TANK (TRAF family member associated NFKB activator)
- TEX14 (testis expressed 14, intercellular bridge forming factor)
- THTPA (thiamine triphosphatase)
- TOMM7 (translocase of outer mitochondrial membrane 7)
- TOP2A (DNA topoisomerase II alpha)
- TPR (translocated promoter region, nuclear basket protein)
- TPX2 (TPX2 microtubule nucleation factor)
- TRRAP (transformation/transcription domain associated protein)
- U2SURP (U2 snRNP associated SURP domain containing)
- VAV2 (vav guanine nucleotide exchange factor 2)
- WBP2 (WW domain binding protein 2)
- WIZ (WIZ zinc finger)
- ZC3H18 (zinc finger CCCH-type containing 18)
- ZC3H7A (zinc finger CCCH-type containing 7A)
- ZNF318 (zinc finger protein 318)

Set: HCC2218
cell line derived from Breast Carcinoma Tumour (Cell Model Passports, SIDM00772)
Link: https://cellmodelpassports.sanger.ac.uk/passports/SIDM00772
